# rRNA processing

Organism: Drosophila melanogaster
Source: Gene Ontology annotations
Aspect: biological process
Evidence codes: IBA biological aspect of ancestor; IDA direct assay; IEA electronic annotation; IMP mutant phenotype; ISS sequence or structural similarity

Any process involved in the conversion of a primary ribosomal RNA (rRNA) transcript into one or more mature rRNA molecules.

Genes annotated directly (11):
- ais (aramis): involved in, IDA PMID:35628496
- CG10903 (uncharacterized protein): involved in, IBA; IEA
- CG1789 (uncharacterized protein): involved in, IEA; ISS
- dbe (dribble): involved in, IMP PMID:11359931
- LTV1 (LTV1 ribosome biogenesis factor): involved in, IMP PMID:25858587
- Mrm2 (Mitochondrial rRNA methyltransferase 2): involved in, ISS PMID:35177605
- Noc1 (Nucleolar complex protein 1): involved in, IMP PMID:36314272
- nop5 (nop5): involved in, ISS PMID:10640717
- Nop60B (Nucleolar protein at 60B): involved in, IMP PMID:10087258
- Rrp5 (Ribosomal RNA Processing 5): involved in, IDA PMID:35628496; IEA
- wcd (wicked): involved in, IMP PMID:19430468; IEA

Genes annotated directly: involved in, IEA (26):
CG10909, CG11583, CG11837, CG11858, CG13097, CG15916, CG1671, CG2972, CG32075, CG3735, CG3817, CG4338, CG5033, CG6712, CG6833, CG8461, CG8939, Dis3, drosha, Fib, mtTFB1, nclb, Nnp-1, Non3, ppan,
RNaseMRP:RNA

Genes annotated directly: involved in, IBA (17):
- bys (by S6)
- CG12909 (uncharacterized protein)
- CG14805 (uncharacterized protein)
- CG1785 (uncharacterized protein)
- CG33217 (uncharacterized protein)
- CG4866 (uncharacterized protein)
- CG5800 (uncharacterized protein)
- CG9107 (uncharacterized protein)
- Dbp45A (DEAD box protein 45A)
- l(2)k09848 (lethal (2) k09848)
- Nsun2 (NOP2-Sun domain family, member 2)
- Pof (Painting of fourth)
- pths (porthos)
- RpLP0-like (Ribosomal protein LP0-like)
- RpS27 (Ribosomal protein S27)
- RpS7 (Ribosomal protein S7)
- rump (rumpelstiltskin)

Genes annotated directly: involved in, ISS (7):
- Rpp20 (Ribonuclease P protein subunit p20)
- Nop56 (Nop56)
- l(3)07882 (lethal (3) 07882)
- Pop1 (POP1 ribonuclease P/MRP subunit)
- CG8414 (uncharacterized protein)
- CG11980 (uncharacterized protein)
- CG14100 (uncharacterized protein)

Genes annotated directly: involved in, IEA; IBA (5):
- CG11920 (uncharacterized protein)
- CG3071 (uncharacterized protein)
- CG9799 (uncharacterized protein)
- CG12301 (uncharacterized protein)
- CG11417 (uncharacterized protein)

Genes annotated directly: involved in, ISS; IBA (4):
Pop4 CG1542 Mat89Ba Pop5

Further genes annotated to more specific terms (101):
Aatf, Bka, CG10993, CG11030, CG11109, CG11123, CG12128, CG12288, CG12325, CG12499, CG12608, CG12863, CG12877, CG14543, CG1463, CG14683, CG16753, CG17652, CG18178, CG2260, CG2875, CG3008, CG30349, CG32344, CG32409,
CG32706, CG32708, CG3527, CG40813, CG41562, CG4364, CG4554, CG5645, CG6686, CG6724, CG6999, CG7246, CG7275, CG7728, CG8064, CG8204, CG8545, CG9123, CG9300, CG9344, CG9630, Csl4, eIF6, Gar1, hoip,
Ip259, kz, l(1)G0020, l(2)34Fd, l(2)k09022, l(3)72Dn, Mettl5, Mpp6, Mtr4, mtTFB2, NHP2, Nop10, Nopp140, Nsun5, pit, prage, Rbm13, Rexo5, RIOK1, RIOK2, Rlb1, RluA-1, RluA-2, RpL35, RpL37-1,
RpL37-2, RpL7, RpL7-like, RpL7A, RpS13, RpS16, RpS19a, RpS19b, RpS21, RpS28-like, RpS28a, RpS28b, Rrp4, Rrp40, Rrp42, Rrp45, Rrp47, Rrp6, Rtc1, Sas10, snoRNA:Me18S-C1968, snoRNA:Psi28S-1153, Snp, Trmt112, Tsr1,
U3-55K

Identifier: GO:0006364
Parent terms: is a RNA processing; is a rRNA metabolic process; part of ribosome biogenesis
Child terms with annotated genes: rRNA modification (32); maturation of 5.8S rRNA (38); maturation of LSU-rRNA (32); endonucleolytic cleavage of tricistronic rRNA transcript (SSU-rRNA, 5.8S rRNA, LSU-rRNA) (25); maturation of 5S rRNA (1); endonucleolytic cleavage of tetracistronic rRNA transcript (SSU-rRNA, 5.8S rRNA, 2S rRNA, LSU-rRNA) (1); rRNA 5'-end processing (10); maturation of SSU-rRNA (60); rRNA 3'-end processing (11)
